Gene set: MP:0006270 abnormal mammary gland growth during lactation
Species: Mus musculus
Database: Enrichr library MGI Mammalian Phenotype 2017
Set type: genes associated with a phenotype

Genes (20):
Crebrf, Bhlha15, Mybl1, Rln1, Erbb3, Xdh, Igfbp7, Skil, Mrtfa, Dgat1, Ccnd1, Plg, Oxt, Slc30a4, Mfge8, Lbh, Csf1, Esr2, Stat5a, Bsx
